# Fine Hair

Organism: Homo sapiens
Source: Harmonizome dataset DisGeNET Gene-Phenotype Associations
Set type: phenotype
Association: gene-phenotype associations curated from genetic association studies
Measurement: genetic association by data aggregation from genome-wide association and other genetic association studies

Hair that is fine or thin to the touch. (Human Phenotype Ontology, HP_0002213)

Genes (68):
- SATB2 (SATB homeobox 2)
- KRT71 (keratin 71)
- ITGA3 (integrin subunit alpha 3)
- KRT74 (keratin 74)
- MSX1 (msh homeobox 1)
- SPINK5 (serine peptidase inhibitor Kazal type 5)
- NAA10 (N-alpha-acetyltransferase 10, NatA catalytic subunit)
- KRT81 (keratin 81)
- TINF2 (TERF1 interacting nuclear factor 2)
- SMAD4 (SMAD family member 4)
- COL3A1 (collagen type III alpha 1 chain)
- OCRL (OCRL inositol polyphosphate-5-phosphatase)
- GATAD2B (GATA zinc finger domain containing 2B)
- NBAS (NBAS subunit of NRZ tethering complex)
- TWIST2 (twist family bHLH transcription factor 2)
- MECP2 (methyl-CpG binding protein 2)
- MED12 (mediator complex subunit 12)
- IFT122 (intraflagellar transport 122)
- WNT10A (Wnt family member 10A)
- CDH3 (cadherin 3)
- GJB6 (gap junction protein beta 6)
- SMARCAL1 (SNF2 related chromatin remodeling annealing helicase 1)
- CBL (Cbl proto-oncogene)
- EDAR (ectodysplasin A receptor)
- DCAF17 (DDB1 and CUL4 associated factor 17)
- IKBKG (inhibitor of nuclear factor kappa B kinase regulatory subunit gamma)
- DSG4 (desmoglein 4)
- KRT83 (keratin 83)
- KRAS (KRas proto-oncogene, GTPase)
- NTNG1 (netrin G1)
- TRPS1 (transcriptional repressor GATA binding 1)
- GJB2 (gap junction protein beta 2)
- WDR35 (WD repeat domain 35)
- BRF1 (BRF1 general transcription factor IIIB subunit)
- SKIC3 (SKI3 subunit of superkiller complex)
- EED (embryonic ectoderm development)
- FOXG1 (forkhead box G1)
- IFT43 (intraflagellar transport 43)
- LIG4 (DNA ligase 4)
- HPD (4-hydroxyphenylpyruvate dioxygenase)
- ERCC2 (ERCC excision repair 2, TFIIH core complex helicase subunit)
- SUOX (sulfite oxidase)
- LIPH (lipase H)
- LPAR6 (lysophosphatidic acid receptor 6)
- PCNT (pericentrin)
- GABBR2 (gamma-aminobutyric acid type B receptor subunit 2)
- EZH2 (enhancer of zeste 2 polycomb repressive complex 2 subunit)
- KRT86 (keratin 86)
- PYCR1 (pyrroline-5-carboxylate reductase 1)
- ALX4 (ALX homeobox 4)
- STXBP1 (syntaxin binding protein 1)
- KAT6B (lysine acetyltransferase 6B)
- NSUN2 (NOP2/Sun RNA methyltransferase 2)
- EDARADD (EDAR associated via death domain)
- SUZ12 (SUZ12 polycomb repressive complex 2 subunit)
- PIGL (phosphatidylinositol glycan anchor biosynthesis class L)
- MAP2K1 (mitogen-activated protein kinase kinase 1)
- PPP1R15B (protein phosphatase 1 regulatory subunit 15B)
- NSD1 (nuclear receptor binding SET domain protein 1)
- KRT25 (keratin 25)
- SLC7A7 (solute carrier family 7 member 7)
- RLIM (ring finger protein, LIM domain interacting)
- GJA1 (gap junction protein alpha 1)
- MAP2K2 (mitogen-activated protein kinase kinase 2)
- TP63 (tumor protein p63)
- BRAF (B-Raf proto-oncogene, serine/threonine kinase)
- CDKL5 (cyclin dependent kinase like 5)
- SIN3A (SIN3 transcription regulator family member A)

Link: https://www.disgenet.org/browser/0/1/0/C0423867
